GO term: MDM2/MDM4 family protein binding
Species: Sus scrofa
Database: Gene Ontology annotations
Description: Binding to a member of the MDM2/MDM4 protein family, comprising negative regulators of p53.
Identifier: GO:0097371
Parent terms: is a protein binding
Aspect: molecular function
Evidence codes: IEA electronic annotation; ISS sequence or structural similarity

Genes annotated directly (1):
- PSME3 (proteasome activator subunit 3): enables, IEA; ISS

Genes annotated directly: enables, IEA (6):
MARCHF7, RFWD3, RPL37, RPS20, TP63, TP73
